ZGPAT
Homo sapiens, Enrichr library BioPlex 2017

Set type: proteins that physically interact with the named protein or belong to its complex
Resource: http://bioplex.hms.harvard.edu/

Genes (11):
FAM153B PRPF3 SPIN1 LSM5 PRPF4 FADS3 PNLIP SNRPE ID2 SNRPG DHX15
